Kinase: CSNK2A2 (casein kinase 2 alpha 2)
Species: Homo sapiens
Database: KEA3, PhosD.All library
Content: substrates predicted by PhosD

Predicted substrates (995):
ABI1, ABI3, ABI3BP, ABL1, ABL2, ACACA, ADNP, AFAP1, AFDN, AIM2, AKAP17A, AKAP8, AKT1, AKT2, AKT3, AKTIP, ALCAM, ALS2, ALX4, ALYREF, AMHR2, ANKRD1, ANKRD28, ANKZF1, AP1B1,
AP2A1, AP2A2, AP2B1, AP3B1, AP3B2, AP3D1, APBA1, APBB1, APC, APLF, APPL1, APTX, ARAF, ARHGAP21, ARHGAP26, ARHGDIA, ARHGDIB, ARHGEF11, ARHGEF12, ARHGEF2, ARHGEF6, ARHGEF7, ARMC6, ARR3, ARRB1,
ARRB2, ASAP1, ASAP2, ASB2, ATF1, ATF2, ATF3, ATM, ATP2A2, ATP4A, ATP6V1H, ATP9A, ATR, AURKA, AURKB, AXIN1, BACH1, BACH2, BAHD1, BAIAP2L1, BARD1, BBX, BCAR1, BCL11A, BCL11B,
BCL3, BCL6, BCL6B, BCOR, BCR, BHLHE41, BIN1, BMX, BRAF, BRCA1, BTAF1, BTBD9, BTK, BUB1, BUB1B, CAMK1, CAMK1D, CAMK2D, CAMK4, CAMKK2, CAND1, CASP8AP2, CASQ2, CBLL1, CCDC124,
CD2AP, CD4, CDC34, CDC37, CDC37L1, CDC5L, CDC6, CDK1, CDK10, CDK11A, CDK11B, CDK13, CDK15, CDK16, CDK2, CDK3, CDK4, CDK5, CDK6, CDK7, CDK8, CDK9, CDKN2A, CDKN2C, CEBPA,
CEBPB, CEBPD, CEBPZ, CELF1, CHD3, CHD7, CHEK2, CHFR, CHUK, CIP2A, CIRBP, CLIC1, CLK1, CLK2, CLK3, CLPB, CLTC, CLTCL1, CNTN2, COPG1, COPG2, COPS2, COPS3, COPS4, COPS5,
COPS6, CRB2, CREB1, CREB3L1, CREB3L4, CREM, CRK, CRKL, CSE1L, CSK, CSNK1A1, CSNK1A1L, CSNK1E, CSNK1G2, CSNK2A1, CSNK2A2, CTCF, CTDP1, CTNNB1, CTNNBL1, CTNND1, CTNND2, CTTN, CTTNBP2, CUL1,
CUL2, CUL3, CUL4A, CUL4B, CUL5, CYTH1, CYTH2, DAPK1, DAPK3, DAXX, DBNL, DCAF1, DCLK1, DDIT3, DDR2, DDX53, DGKZ, DHX9, DIAPH3, DICER1, DLG1, DLST, DMAP1, DNAAF5, DNM1,
DNM2, DNMT1, DPF2, DVL2, E2F1, E2F2, E2F3, E2F4, ECT2, EEF1B2, EEF1G, EEF2K, EGFR, EGR1, EGR2, EHMT1, EHMT2, EIF1AX, EIF2AK1, EIF2AK2, EIF2AK4, EIF2B5, EIF2S1, EIF3B, EIF3E,
EIF3F, EIF3H, EIF4B, ELAVL1, ELAVL3, ELF2, ELK1, ELK3, ENAH, EP400, EPAS1, EPB41, EPB41L3, EPHB1, EPOR, ERBB2, ERBIN, ERG, ETV3, EVL, EWSR1, EXOSC1, EZH2, EZR, FARSA,
FBXO17, FBXO44, FBXO6, FCGR2A, FCHSD2, FEM1B, FER, FEZF2, FGD1, FGFR3, FGR, FLNA, FN1, FNBP1, FOS, FOSL1, FOXG1, FOXI1, FOXO3, FOXP1, FRK, FUS, FXR2, FYB1, FYN,
G3BP2, GABPA, GABPB1, GAS7, GATA1, GATA2, GATA4, GATAD1, GATAD2A, GATAD2B, GCN1, GCSH, GFI1, GHR, GIPC1, GLI1, GLI2, GLI3, GLRX, GPATCH2, GPS1, GPX2, GRAP2, GRB2, GRIP1,
GRK2, GRK5, GSK3A, GSK3B, GSTK1, GTF2A1, GTF2A1L, GTF2A2, GTF2E2, GTF2F1, GTF2F2, H1-1, H1-10, H1-2, HBP1, HCFC1, HCK, HCLS1, HDAC1, HDAC10, HDAC11, HDAC2, HDAC3, HDAC5, HDAC6,
HDAC7, HDAC8, HDAC9, HEATR1, HEATR3, HES1, HES4, HHEX, HIC1, HIF1A, HINFP, HIPK2, HIPK3, HLX, HMG20A, HMG20B, HMGB1, HNRNPA0, HNRNPA1, HNRNPA2B1, HNRNPAB, HNRNPC, HNRNPCL1, HNRNPD, HNRNPDL,
HNRNPF, HNRNPH1, HNRNPH2, HNRNPH3, HNRNPK, HNRNPL, HNRNPM, HNRNPR, HOPX, HOXA11, HOXA3, HOXA9, HOXC4, HOXC9, HSF1, HSF2, HSF4, HSPBP1, HTATSF1, HTT, HUWE1, ICAM1, IFI35, IFRD1, IGF1R,
IGF2BP1, IGF2BP2, IGF2BP3, IGSF8, IKBKB, IKBKE, IKZF1, IKZF2, IKZF3, IKZF4, IL16, ILF3, ILK, INF2, INSR, INTS7, INVS, IPO11, IPO13, IPO4, IPO5, IPO7, IPO9, IRAK1, IRAK2,
IRF5, IRF7, IRF8, IRS1, IRS4, ITK, ITSN1, ITSN2, JAK1, JAK2, JDP2, JUN, JUP, KCNJ10, KCNJ15, KCNJ2, KCNJ4, KDM1A, KHDRBS1, KHDRBS2, KHDRBS3, KIDINS220, KIF1C, KIF20A, KIF3A,
KIF5C, KIFAP3, KIR2DS1, KLF1, KLF11, KLF4, KLF5, KPNA1, KPNA2, KPNA3, KPNA4, KPNA6, KPNB1, KSR2, LAMA4, LARP4, LATS1, LCK, LCOR, LEF1, LGALS1, LGALS3, LIG3, LIMK1, LIMK2,
LMX1B, LPIN1, LRRK1, LRRK2, LTK, LYN, MAFK, MAGI2, MAGI3, MAK, MAP2K1, MAP2K4, MAP2K6, MAP3K1, MAP3K11, MAP3K14, MAP3K15, MAP3K3, MAP3K5, MAP3K7, MAPK1, MAPK10, MAPK14, MAPK3, MAPK6,
MAPK7, MAPK8, MAPK9, MAPKAPK2, MAPKAPK3, MARS1, MAST1, MAST2, MAST3, MATK, MATR3, MAX, MCM6, MCM7, MCRS1, MDC1, MECOM, MEOX1, MET, METAP2, MIDEAS, MIER1, MIER2, MIER3, MKLN1,
MMS19, MNT, MOK, MOS, MPZ, MRPL43, MRPL44, MRPS17, MTA1, MTA2, MTA3, MTOR, MTSS1, MUSK, MXD1, MXD4, MYBBP1A, MYBL2, MYBPC1, MYC, MYCBP2, MYCN, MYH9, MYLK, MYLK2,
MYLK4, MYOD1, MYPN, NABP2, NARS1, NCAPD3, NCAPG, NCAPG2, NCK1, NCK2, NCKIPSD, NCOA3, NCOR2, NEK11, NEK6, NEK9, NFATC1, NFE2L2, NFKB1, NFKB2, NFKBIA, NHERF1, NHERF2, NIFK, NIPBL,
NKX2-2, NKX2-5, NKX3-1, NKX3-2, NLK, NMI, NOC2L, NOC3L, NOC4L, NONO, NOTCH1, NPR2, NRP1, NRXN3, NSD2, NTRK1, NTRK2, NTRK3, NUCLEOLIN, NUP153, NXF1, P4HB, PA2G4, PABPC1, PABPC3,
PABPC4, PACSIN1, PACSIN2, PACSIN3, PAK1, PAK2, PAK5, PARP1, PARP10, PASK, PAX3, PAX6, PAXIP1, PBK, PBX1, PBX2, PCBP1, PCBP2, PDCD11, PDGFRA, PDGFRB, PDIK1L, PDLIM7, PDPK1, PDS5A,
PDS5B, PDZD2, PDZK1, PES1, PHF12, PHKG2, PHLDB2, PHYHIP, PIK3C2A, PIK3R1, PIK3R2, PIM1, PIN1, PIN4, PKN2, PLAGL1, PLCG1, PLD2, PLEKHJ1, PLK1, PMS1, PNKP, POLL, POU2F1, POU3F2,
POU3F3, POU5F1, PPP1R12A, PPP1R12B, PPP1R12C, PPP1R8, PPP2R1A, PPP2R1B, PPP2R5A, PRAM1, PRDM1, PRDM4, PRDM5, PRDM6, PRDX1, PRDX2, PRDX5, PRKAA1, PRKAA2, PRKACA, PRKCA, PRKCD, PRKCG, PRKCI, PRKCQ,
PRKDC, PRKG1, PRKRA, PRMT2, PRMT3, PRP4K, PRPF8, PRRX1, PRRX2, PSKH2, PSMD11, PSMD2, PSMD3, PSME4, PSTPIP1, PTBP1, PTBP2, PTEN, PTGES2, PTK2, PTK2B, PTP4A3, PTPN1, PTPN11, PTPN12,
PTPN14, PTPN21, PTPN22, PTPRB, PTPRG, PTPRJ, PTPRO, PTPRZ1, PUF60, QKI, RAF1, RALY, RALYL, RANBP2, RANGAP1, RBFOX2, RBM10, RBM14, RBM4, RBM41, RBM42, RBM7, RBMS2, RBMX, RBMY1F,
RBPJ, RCOR1, RCOR2, RCOR3, RELA, REPIN1, RERE, REST, RFC1, RFX1, RFX5, RGS14, RGS19, RICTOR, RIF1, RIMS1, RIMS2, RIOK2, RIPK1, RIPK3, RNF138, RNGTT, RNPS1, ROBO2, ROBO4,
ROS1, RPA1, RPA2, RPA3, RPL23A, RPL8, RPS11, RPS2, RPS28, RPS3, RPS6KA1, RREB1, RRP12, RUNX1, RUNX2, RUNX3, RYBP, RYK, SAFB, SAG, SALL1, SAMSN1, SATB1, SATB2, SCO2,
SCYL2, SDAD1, SDCBP, SDK1, SF1, SF3A2, SF3B1, SF3B6, SFPQ, SGK1, SH3BP4, SH3GLB1, SH3KBP1, SH3PXD2A, SHANK2, SHARPIN, SHC1, SIX3, SLC18A2, SLC2A1, SLIT2, SMAD1, SMAD2, SMAD3, SMAD4,
SMAD5, SMAD7, SMARCA5, SMARCC1, SMARCC2, SMARCE1, SMC1A, SMC2, SMC3, SMC4, SNAI1, SNAI2, SNAI3, SNAP23, SNAP25, SNAP29, SNIP1, SNRNP70, SNRPA, SNX33, SNX9, SORBS1, SORBS3, SORL1, SOX10,
SOX2, SOX6, SP1, SP100, SP2, SP3, SP4, SP5, SPDEF, SPEG, SPEN, SPI1, SPIB, SPTAN1, SPTBN1, SPTBN4, SRC, SREK1, SRGAP2, SRPK1, SRPK2, SRSF2, SRSF3, SSB, SSBP1,
STAG1, STAG2, STAG3, STAM2, STAMBPL1, STAT1, STAT2, STAT3, STAT4, STAT5A, STAT5B, STAT6, STAU1, STAU2, STK11, STK25, STK3, STK33, STK36, STK38, STK38L, STK40, STRBP, STX1A, STX5,
STX8, SUGP1, SUZ12, SYK, SYMPK, SYNCRIP, SYNJ2BP, TAB2, TAF15, TAL1, TARBP2, TARDBP, TBK1, TBP, TBX3, TCF12, TCF3, TEC, TERF1, TERF2IP, TESK2, TFAM, TFAP4, TFIP11, TGFBR1,
TGIF1, TGIF2, TGM2, THAP11, TIAL1, TIAM1, TIE1, TJP1, TNIK, TNK1, TNK2, TNPO3, TNRC18, TONSL, TP53, TP53BP1, TP63, TP73, TRERF1, TRIB3, TRIP10, TRIP12, TRMT1L, TRPV4, TRRAP,
TSG101, TSSK6, TTBK2, TTN, TUT1, TWIST1, TXN, TXNDC5, TXNIP, TYK2, U2AF1, U2AF2, U2SURP, UBASH3B, UBE2D2, UBE2E2, UBE2H, UBE2I, UBE2L3, UBE2M, UBE2N, UBE2R2, UBTF, ULK1, ULK2,
UNC45A, USP39, USP9X, VASP, VAV1, VCAM1, VSX2, WAPL, WAS, WASL, WEE1, WIPF1, WIPF2, WIZ, XPO1, XPO5, XPO7, XPOT, XRCC1, YAF2, YBX1, YBX3, YES1, YY1, ZBTB16,
ZBTB17, ZBTB2, ZBTB20, ZBTB33, ZBTB40, ZBTB7A, ZEB2, ZFP1, ZFPM2, ZGPAT, ZHX1, ZHX2, ZHX3, ZMAT2, ZNF121, ZNF148, ZNF217, ZNF219, ZNF235, ZNF24, ZNF266, ZNF281, ZNF318, ZNF334, ZNF33B,
ZNF346, ZNF395, ZNF461, ZNF512B, ZNF516, ZNF521, ZNF569, ZNF581, ZNF587, ZNF592, ZNF609, ZNF610, ZNF667, ZNF670, ZNF687, ZNF76, ZNF787, ZNF827, ZRANB2, ZYG11B
